abnormal T-helper 17 cell physiology
Mus musculus, Mouse Genome Informatics, Mammalian Phenotype annotations of single-gene genotypes

any functional anomaly of a CD4-positive, alpha-beta T cell with the phenotype RORgamma-t-positive that produces IL-17

Identifier: MP:0010222
Synonyms: abnormal helper T cell type 17 physiology; abnormal Th17 cell physiology; abnormal Th17 T cell physiology; abnormal Th17 T lymphocyte physiology; abnormal Th17 T-cell physiology; abnormal Th17 T-lymphocyte physiology
Parent terms: is a abnormal CD4-positive, alpha-beta T cell physiology

Genes whose perturbation gives this phenotype (3):
- Aire (autoimmune regulator): Aire<tm1Ptsn>/Aire<tm1Ptsn> PMID:21182094
- Cd276 (CD276 antigen): Cd276<tm1Lpc>/Cd276<tm1Lpc> PMID:26065426
- Tnf (tumor necrosis factor): Tnf<tm2Gkl>/Tnf<+> PMID:23977107
